Organism: Homo sapiens
Source: miEAA, NPInter precursor

microRNAs (2):
hsa-mir-191, hsa-mir-320a

microRNA set: HNRNPUL1
